GO term: transcription termination site sequence-specific DNA binding
Species: Canis lupus familiaris
Database: Gene Ontology annotations
Description: Binding to a sequence of DNA that promotes termination by RNA polymerase. The transcribed region might be described as a gene, cistron, or operon.
Identifier: GO:0001147
Parent terms: is a transcription cis-regulatory region binding
Aspect: molecular function
Evidence codes: IBA biological aspect of ancestor; IEA electronic annotation

Genes annotated directly (2):
- SETX (senataxin): enables, IBA; IEA
- XRN2 (5'-3' exoribonuclease 2): enables, IEA
